Organism: Homo sapiens
Source: miEAA, GO Annotations indirect mature

microRNAs (1284):
hsa-miR-3162-3p, hsa-miR-432-5p, hsa-miR-2355-3p, hsa-miR-6079, hsa-miR-2277-5p, hsa-miR-543, hsa-miR-4659b-3p, hsa-miR-214-3p, hsa-miR-4733-5p, hsa-miR-5189-5p, hsa-miR-2682-3p, hsa-miR-1180-5p, hsa-miR-1343-5p, hsa-miR-548z, hsa-miR-5683, hsa-miR-4640-5p, hsa-miR-4673, hsa-miR-9-5p, hsa-miR-548as-5p, hsa-miR-6820-3p, hsa-miR-647, hsa-miR-3151-5p, hsa-miR-4726-3p, hsa-miR-515-5p, hsa-miR-519b-3p,
hsa-miR-8068, hsa-miR-372-5p, hsa-miR-2114-3p, hsa-miR-6731-5p, hsa-miR-34b-5p, hsa-miR-3680-3p, hsa-miR-3691-3p, hsa-miR-1914-5p, hsa-miR-5087, hsa-miR-3679-5p, hsa-miR-6755-3p, hsa-miR-4666a-5p, hsa-miR-34c-3p, hsa-miR-31-5p, hsa-miR-4328, hsa-miR-548a-5p, hsa-miR-181b-2-3p, hsa-miR-369-3p, hsa-miR-6812-3p, hsa-miR-155-5p, hsa-miR-216a-3p, hsa-miR-126-3p, hsa-miR-4708-3p, hsa-miR-5584-5p, hsa-miR-658,
hsa-miR-6858-5p, hsa-miR-9-3p, hsa-miR-195-5p, hsa-miR-183-3p, hsa-miR-1587, hsa-miR-4454, hsa-miR-3140-5p, hsa-miR-6891-5p, hsa-miR-6870-3p, hsa-miR-1256, hsa-miR-4527, hsa-miR-2682-5p, hsa-miR-4458, hsa-miR-7973, hsa-miR-548j-3p, hsa-miR-5094, hsa-miR-544b, hsa-miR-4646-3p, hsa-miR-939-5p, hsa-miR-1233-5p, hsa-miR-6516-5p, hsa-miR-6776-5p, hsa-miR-3160-3p, hsa-miR-6502-5p, hsa-miR-23a-5p,
hsa-miR-3622a-3p, hsa-miR-93-3p, hsa-miR-4320, hsa-miR-4324, hsa-miR-5681a, hsa-miR-6783-3p, hsa-miR-4648, hsa-miR-4277, hsa-miR-223-5p, hsa-miR-541-5p, hsa-miR-6883-5p, hsa-miR-424-5p, hsa-miR-6808-5p, hsa-miR-204-5p, hsa-let-7g-5p, hsa-miR-561-5p, hsa-miR-3662, hsa-miR-8085, hsa-miR-6762-5p, hsa-miR-185-3p, hsa-miR-4267, hsa-miR-6749-3p, hsa-miR-93-5p, hsa-miR-663a, hsa-miR-221-3p,
hsa-miR-5695, hsa-miR-6875-5p, hsa-miR-27b-3p, hsa-miR-1285-3p, hsa-miR-4707-5p, hsa-miR-1255b-5p, hsa-miR-130b-3p, hsa-miR-6787-5p, hsa-miR-6816-5p, hsa-miR-6736-5p, hsa-miR-5195-5p, hsa-miR-31-3p, hsa-miR-216a-5p, hsa-miR-4796-5p, hsa-miR-497-5p, hsa-miR-4740-3p, hsa-miR-4468, hsa-miR-5691, hsa-miR-579-3p, hsa-miR-27a-3p, hsa-miR-1200, hsa-miR-3714, hsa-miR-6826-3p, hsa-miR-1343-3p, hsa-miR-4695-3p,
hsa-miR-4469, hsa-miR-3164, hsa-miR-143-5p, hsa-miR-6794-3p, hsa-miR-4690-3p, hsa-miR-6860, hsa-miR-141-3p, hsa-miR-34a-3p, hsa-miR-8052, hsa-miR-4728-5p, hsa-miR-3924, hsa-miR-6746-3p, hsa-miR-4656, hsa-miR-30a-3p, hsa-miR-486-3p, hsa-let-7e-5p, hsa-miR-25-5p, hsa-miR-6133, hsa-miR-17-5p, hsa-miR-20b-5p, hsa-miR-219a-1-3p, hsa-miR-510-5p, hsa-miR-4668-5p, hsa-miR-4327, hsa-miR-1249-5p,
hsa-miR-449b-3p, hsa-miR-181b-5p, hsa-miR-7108-5p, hsa-miR-3664-5p, hsa-miR-548n, hsa-miR-5092, hsa-miR-6789-3p, hsa-miR-3916, hsa-miR-6757-5p, hsa-miR-329-3p, hsa-miR-6889-3p, hsa-miR-1229-3p, hsa-miR-5580-5p, hsa-miR-4325, hsa-miR-3689c, hsa-miR-203a-5p, hsa-miR-7-2-3p, hsa-miR-589-3p, hsa-miR-6876-3p, hsa-miR-20a-5p, hsa-miR-6727-3p, hsa-miR-181c-5p, hsa-miR-4662a-5p, hsa-miR-200c-5p, hsa-miR-192-5p,
hsa-miR-1911-3p, hsa-miR-765, hsa-miR-3942-3p, hsa-miR-203b-3p, hsa-miR-320a-3p, hsa-miR-655-3p, hsa-miR-4518, hsa-miR-205-3p, hsa-miR-6746-5p, hsa-miR-5006-3p, hsa-miR-7112-5p, hsa-miR-641, hsa-miR-449a, hsa-miR-6894-5p, hsa-miR-1301-5p, hsa-miR-548ar-5p, hsa-miR-6511a-5p, hsa-miR-4735-5p, hsa-miR-6742-5p, hsa-miR-4465, hsa-miR-616-5p, hsa-miR-6882-5p, hsa-miR-3609, hsa-miR-221-5p, hsa-miR-5001-5p,
hsa-miR-4671-3p, hsa-miR-575, hsa-miR-4270, hsa-miR-4446-5p, hsa-miR-1277-5p, hsa-miR-4685-3p, hsa-miR-595, hsa-miR-6851-5p, hsa-miR-19a-3p, hsa-miR-6871-3p, hsa-miR-4295, hsa-miR-4435, hsa-miR-6893-5p, hsa-miR-548ae-5p, hsa-miR-4799-5p, hsa-miR-6852-5p, hsa-miR-30d-5p, hsa-miR-662, hsa-miR-7847-3p, hsa-miR-4698, hsa-miR-6870-5p, hsa-miR-6830-5p, hsa-miR-3929, hsa-miR-3155a, hsa-miR-670-3p,
hsa-miR-5586-5p, hsa-let-7f-2-3p, hsa-miR-30c-1-3p, hsa-miR-3942-5p, hsa-miR-4484, hsa-miR-29a-3p, hsa-miR-219a-2-3p, hsa-miR-500a-3p, hsa-miR-6783-5p, hsa-miR-4310, hsa-miR-505-5p, hsa-miR-1296-3p, hsa-miR-8082, hsa-miR-6808-3p, hsa-miR-6863, hsa-miR-6781-5p, hsa-miR-219b-3p, hsa-miR-3667-5p, hsa-miR-6819-5p, hsa-miR-6769b-3p, hsa-miR-6764-5p, hsa-miR-548l, hsa-miR-4524a-3p, hsa-miR-4485-5p, hsa-miR-4755-5p,
hsa-miR-345-3p, hsa-miR-1178-3p, hsa-miR-6819-3p, hsa-miR-1908-5p, hsa-miR-5700, hsa-miR-125a-3p, hsa-miR-1193, hsa-miR-4713-3p, hsa-miR-3913-5p, hsa-miR-526b-5p, hsa-miR-3121-5p, hsa-miR-502-3p, hsa-miR-548o-3p, hsa-miR-548ab, hsa-miR-26b-5p, hsa-miR-6795-3p, hsa-miR-500a-5p, hsa-miR-3118, hsa-miR-4307, hsa-miR-6086, hsa-miR-7848-3p, hsa-miR-513a-3p, hsa-miR-5002-5p, hsa-miR-6501-5p, hsa-miR-7111-3p,
hsa-miR-1180-3p, hsa-miR-212-3p, hsa-miR-4720-3p, hsa-miR-676-5p, hsa-miR-6756-3p, hsa-miR-4647, hsa-miR-4489, hsa-miR-153-5p, hsa-miR-3173-3p, hsa-miR-122-5p, hsa-miR-4659a-3p, hsa-miR-6773-5p, hsa-miR-576-5p, hsa-miR-371b-5p, hsa-miR-940, hsa-miR-3194-3p, hsa-miR-6796-5p, hsa-miR-98-5p, hsa-miR-340-5p, hsa-miR-3918, hsa-miR-573, hsa-miR-4709-5p, hsa-miR-8081, hsa-miR-541-3p, hsa-miR-4722-3p,
hsa-miR-124-5p, hsa-miR-4671-5p, hsa-miR-138-1-3p, hsa-miR-107, hsa-miR-342-3p, hsa-miR-627-5p, hsa-miR-3149, hsa-miR-377-3p, hsa-miR-640, hsa-miR-1470, hsa-let-7a-5p, hsa-miR-6500-3p, hsa-miR-1910-3p, hsa-miR-5007-5p, hsa-miR-4639-5p, hsa-miR-545-5p, hsa-miR-3667-3p, hsa-miR-6872-3p, hsa-miR-4680-3p, hsa-miR-548d-3p, hsa-miR-4714-5p, hsa-miR-7977, hsa-miR-190a-5p, hsa-miR-148a-3p, hsa-miR-6872-5p,
hsa-miR-151a-5p, hsa-miR-802, hsa-miR-1262, hsa-miR-301a-3p, hsa-miR-196a-3p, hsa-miR-590-3p, hsa-miR-2116-3p, hsa-miR-663b, hsa-miR-124-3p, hsa-miR-6081, hsa-miR-181b-3p, hsa-miR-1183, hsa-miR-571, hsa-miR-320b, hsa-miR-138-5p, hsa-miR-6751-3p, hsa-miR-761, hsa-miR-200b-5p, hsa-miR-200a-5p, hsa-miR-4701-5p, hsa-miR-1281, hsa-miR-1915-3p, hsa-miR-6877-3p, hsa-miR-6499-3p, hsa-miR-4701-3p,
hsa-miR-4667-5p, hsa-miR-210-3p, hsa-miR-6724-5p, hsa-miR-8063, hsa-miR-548ak, hsa-miR-6077, hsa-miR-134-5p, hsa-miR-4767, hsa-miR-30b-3p, hsa-miR-6834-3p, hsa-miR-580-3p, hsa-miR-186-5p, hsa-miR-548e-5p, hsa-miR-329-5p, hsa-miR-6815-5p, hsa-miR-660-3p, hsa-miR-4690-5p, hsa-miR-548g-3p, hsa-miR-1227-5p, hsa-miR-6736-3p, hsa-miR-6763-5p, hsa-miR-3613-3p, hsa-miR-133a-3p, hsa-miR-4434, hsa-miR-496,
hsa-miR-3663-5p, hsa-miR-3140-3p, hsa-miR-1-3p, hsa-miR-4443, hsa-miR-6740-3p, hsa-miR-6878-5p, hsa-miR-4482-3p, hsa-miR-106a-5p, hsa-miR-4665-5p, hsa-miR-4529-5p, hsa-miR-136-5p, hsa-miR-4495, hsa-miR-6507-3p, hsa-miR-8070, hsa-miR-379-3p, hsa-miR-4720-5p, hsa-miR-1234-3p, hsa-miR-202-3p, hsa-miR-378a-5p, hsa-miR-6737-3p, hsa-miR-504-3p, hsa-miR-4686, hsa-miR-876-3p, hsa-miR-637, hsa-miR-3941,
hsa-miR-6805-5p, hsa-miR-4703-5p, hsa-miR-4796-3p, hsa-miR-3649, hsa-miR-664a-3p, hsa-miR-4649-3p, hsa-miR-3150a-3p, hsa-miR-4725-5p, hsa-miR-625-3p, hsa-miR-149-3p, hsa-miR-4275, hsa-miR-6720-5p, hsa-miR-6879-5p, hsa-miR-371a-5p, hsa-miR-7110-3p, hsa-miR-6798-5p, hsa-miR-4525, hsa-miR-4271, hsa-miR-6795-5p, hsa-miR-4263, hsa-miR-34b-3p, hsa-miR-3689a-3p, hsa-miR-7515, hsa-miR-106b-3p, hsa-miR-4423-3p,
hsa-miR-5692b, hsa-miR-4505, hsa-miR-3622b-3p, hsa-miR-548an, hsa-miR-6847-5p, hsa-miR-6879-3p, hsa-miR-1226-5p, hsa-miR-513b-5p, hsa-miR-3064-5p, hsa-miR-4691-3p, hsa-miR-520a-3p, hsa-miR-3681-3p, hsa-miR-6791-3p, hsa-miR-423-3p, hsa-miR-3616-3p, hsa-miR-130b-5p, hsa-miR-6790-3p, hsa-miR-3183, hsa-miR-200a-3p, hsa-miR-3184-5p, hsa-miR-6835-3p, hsa-miR-1245b-3p, hsa-miR-762, hsa-miR-1914-3p, hsa-miR-380-5p,
hsa-miR-520e-3p, hsa-miR-671-5p, hsa-miR-6889-5p, hsa-miR-3200-5p, hsa-miR-4795-3p, hsa-miR-421, hsa-miR-4293, hsa-miR-1261, hsa-miR-4649-5p, hsa-miR-33a-5p, hsa-miR-34a-5p, hsa-miR-519d-3p, hsa-miR-661, hsa-miR-4498, hsa-miR-520c-3p, hsa-miR-548ay-3p, hsa-miR-323a-5p, hsa-miR-4657, hsa-miR-6844, hsa-miR-4260, hsa-miR-122b-5p, hsa-miR-6832-3p, hsa-miR-548as-3p, hsa-miR-4288, hsa-miR-3686,
hsa-miR-181d-5p, hsa-miR-513c-3p, hsa-miR-23b-3p, hsa-miR-6822-5p, hsa-miR-6845-3p, hsa-miR-548ax, hsa-miR-628-3p, hsa-miR-6871-5p, hsa-miR-1266-5p, hsa-miR-6733-5p, hsa-miR-5008-3p, hsa-miR-4252, hsa-miR-548ao-5p, hsa-miR-3124-3p, hsa-miR-4255, hsa-miR-1252-3p, hsa-miR-7158-3p, hsa-miR-4715-5p, hsa-miR-3135b, hsa-miR-429, hsa-miR-4800-5p, hsa-miR-6825-5p, hsa-miR-3148, hsa-miR-6876-5p, hsa-miR-4645-5p,
hsa-miR-6134, hsa-miR-335-3p, hsa-miR-4294, hsa-miR-514a-5p, hsa-miR-6814-3p, hsa-miR-452-5p, hsa-miR-185-5p, hsa-miR-5002-3p, hsa-miR-4776-5p, hsa-miR-199b-5p, hsa-miR-650, hsa-miR-1207-5p, hsa-miR-433-5p, hsa-miR-199a-5p, hsa-miR-488-5p, hsa-miR-6842-3p, hsa-miR-558, hsa-miR-4463, hsa-miR-548ah-5p, hsa-miR-944, hsa-miR-365a-5p, hsa-miR-8089, hsa-miR-130a-5p, hsa-miR-151b, hsa-miR-548w,
hsa-miR-711, hsa-miR-4651, hsa-miR-627-3p, hsa-miR-193b-3p, hsa-miR-501-3p, hsa-miR-4799-3p, hsa-miR-4664-5p, hsa-miR-4688, hsa-miR-1264, hsa-miR-654-3p, hsa-miR-6742-3p, hsa-miR-4323, hsa-miR-4752, hsa-miR-548t-5p, hsa-miR-6735-5p, hsa-miR-376c-3p, hsa-miR-150-5p, hsa-miR-129-5p, hsa-miR-6734-5p, hsa-miR-103a-3p, hsa-miR-548c-3p, hsa-miR-552-3p, hsa-miR-7107-5p, hsa-miR-342-5p, hsa-miR-4700-5p,
hsa-miR-145-5p, hsa-miR-142-5p, hsa-miR-4804-3p, hsa-miR-532-3p, hsa-miR-7106-5p, hsa-miR-561-3p, hsa-miR-25-3p, hsa-miR-374b-3p, hsa-miR-6881-3p, hsa-miR-211-3p, hsa-miR-2054, hsa-miR-3976, hsa-miR-767-5p, hsa-miR-6788-5p, hsa-miR-4258, hsa-miR-5196-5p, hsa-miR-6729-5p, hsa-miR-2052, hsa-miR-567, hsa-miR-6812-5p, hsa-miR-7160-3p, hsa-miR-296-3p, hsa-miR-5585-5p, hsa-miR-132-3p, hsa-miR-6770-5p,
hsa-miR-1304-3p, hsa-miR-5100, hsa-miR-548x-3p, hsa-miR-6738-5p, hsa-miR-924, hsa-miR-3666, hsa-miR-4254, hsa-miR-769-3p, hsa-miR-6849-3p, hsa-miR-6880-5p, hsa-miR-4761-3p, hsa-miR-874-3p, hsa-miR-4524a-5p, hsa-miR-26a-5p, hsa-miR-548am-5p, hsa-miR-6083, hsa-miR-548f-3p, hsa-miR-584-3p, hsa-miR-4265, hsa-miR-3138, hsa-miR-8072, hsa-miR-190a-3p, hsa-miR-4522, hsa-miR-520b-3p, hsa-miR-760,
hsa-miR-3147, hsa-miR-324-5p, hsa-miR-505-3p, hsa-miR-6735-3p, hsa-miR-197-3p, hsa-miR-4797-5p, hsa-miR-3152-5p, hsa-miR-4802-5p, hsa-miR-608, hsa-miR-1267, hsa-miR-6778-3p, hsa-miR-134-3p, hsa-miR-30d-3p, hsa-miR-4264, hsa-miR-5193, hsa-miR-130a-3p, hsa-miR-3908, hsa-miR-3606-3p, hsa-miR-593-3p, hsa-miR-6799-5p, hsa-miR-99a-5p, hsa-miR-6089, hsa-miR-548ag, hsa-miR-548d-5p, hsa-miR-140-3p,
hsa-miR-612, hsa-miR-3180-3p, hsa-miR-4773, hsa-miR-3652, hsa-miR-4457, hsa-miR-642b-5p, hsa-miR-4480, hsa-miR-4699-5p, hsa-miR-376b-3p, hsa-miR-302f, hsa-miR-449c-5p, hsa-miR-1297, hsa-miR-148b-3p, hsa-miR-550a-3p, hsa-miR-607, hsa-miR-149-5p, hsa-miR-4707-3p, hsa-miR-6805-3p, hsa-miR-302a-3p, hsa-miR-4462, hsa-miR-626, hsa-miR-4517, hsa-miR-4711-3p, hsa-miR-503-5p, hsa-miR-656-5p,
hsa-miR-5696, hsa-miR-623, hsa-miR-1277-3p, hsa-miR-3925-5p, hsa-miR-2392, hsa-miR-4741, hsa-miR-6729-3p, hsa-miR-6893-3p, hsa-miR-383-3p, hsa-miR-431-5p, hsa-miR-190b-5p, hsa-miR-1292-3p, hsa-miR-5588-5p, hsa-miR-146a-5p, hsa-miR-4420, hsa-miR-302b-3p, hsa-miR-6821-3p, hsa-miR-6758-5p, hsa-miR-500b-3p, hsa-miR-877-5p, hsa-miR-6503-5p, hsa-miR-18a-3p, hsa-miR-6780a-3p, hsa-miR-139-3p, hsa-miR-4789-5p,
hsa-miR-302b-5p, hsa-miR-6752-3p, hsa-miR-3919, hsa-miR-3616-5p, hsa-miR-15a-5p, hsa-miR-548at-3p, hsa-miR-128-1-5p, hsa-miR-764, hsa-miR-564, hsa-miR-615-3p, hsa-miR-548h-5p, hsa-miR-525-3p, hsa-miR-9500, hsa-miR-3934-5p, hsa-miR-374a-3p, hsa-miR-3674, hsa-miR-4287, hsa-miR-7703, hsa-miR-4676-3p, hsa-miR-548av-3p, hsa-miR-133b, hsa-miR-335-5p, hsa-miR-548ad-5p, hsa-miR-1285-5p, hsa-miR-4768-3p,
hsa-miR-5186, hsa-miR-625-5p, hsa-miR-3192-5p, hsa-miR-4298, hsa-miR-548ap-5p, hsa-miR-455-3p, hsa-miR-1205, hsa-miR-4670-5p, hsa-miR-3165, hsa-miR-6722-5p, hsa-miR-144-3p, hsa-miR-3179, hsa-miR-324-3p, hsa-miR-3973, hsa-miR-125b-5p, hsa-miR-6818-3p, hsa-miR-618, hsa-miR-6131, hsa-miR-4699-3p, hsa-miR-6759-5p, hsa-miR-301b-3p, hsa-miR-7111-5p, hsa-miR-4429, hsa-miR-4474-5p, hsa-miR-125b-2-3p,
hsa-miR-4329, hsa-miR-4422, hsa-miR-4491, hsa-miR-877-3p, hsa-miR-4302, hsa-miR-4790-5p, hsa-miR-3117-5p, hsa-miR-548i, hsa-miR-3180, hsa-miR-3201, hsa-miR-4784, hsa-miR-4496, hsa-miR-615-5p, hsa-miR-299-3p, hsa-miR-4447, hsa-miR-23b-5p, hsa-miR-1273h-3p, hsa-miR-892c-3p, hsa-miR-101-5p, hsa-miR-6513-3p, hsa-miR-5090, hsa-miR-7-5p, hsa-miR-545-3p, hsa-miR-3177-3p, hsa-miR-367-5p,
hsa-miR-4494, hsa-miR-5010-3p, hsa-miR-4428, hsa-miR-3614-5p, hsa-miR-891a-3p, hsa-miR-6887-5p, hsa-miR-939-3p, hsa-miR-548h-3p, hsa-miR-4691-5p, hsa-miR-320c, hsa-miR-1226-3p, hsa-miR-4775, hsa-miR-196b-5p, hsa-miR-937-5p, hsa-miR-548aq-3p, hsa-miR-646, hsa-miR-3620-5p, hsa-miR-223-3p, hsa-miR-6881-5p, hsa-miR-548bb-5p, hsa-miR-6776-3p, hsa-miR-6777-3p, hsa-miR-4487, hsa-miR-137-3p, hsa-miR-744-3p,
hsa-miR-1912-3p, hsa-miR-548az-5p, hsa-miR-7974, hsa-miR-410-3p, hsa-miR-6838-5p, hsa-miR-548y, hsa-miR-6501-3p, hsa-miR-6508-3p, hsa-miR-4667-3p, hsa-miR-374c-5p, hsa-miR-6504-5p, hsa-miR-4722-5p, hsa-miR-4430, hsa-miR-5787, hsa-miR-6722-3p, hsa-miR-656-3p, hsa-miR-6515-5p, hsa-miR-6840-3p, hsa-miR-3196, hsa-miR-4766-3p, hsa-miR-302c-3p, hsa-miR-425-5p, hsa-miR-3188, hsa-miR-508-5p, hsa-miR-1238-3p,
hsa-miR-4472, hsa-miR-7154-3p, hsa-miR-3678-3p, hsa-miR-1199-5p, hsa-miR-5697, hsa-miR-6836-3p, hsa-miR-5003-3p, hsa-miR-449b-5p, hsa-miR-4726-5p, hsa-miR-491-5p, hsa-miR-6773-3p, hsa-miR-27a-5p, hsa-miR-5684, hsa-miR-103b, hsa-miR-5701, hsa-miR-32-5p, hsa-miR-4779, hsa-miR-4311, hsa-miR-4763-3p, hsa-miR-1255a, hsa-let-7d-5p, hsa-miR-548ai, hsa-miR-6767-3p, hsa-miR-5571-5p, hsa-miR-374b-5p,
hsa-miR-548c-5p, hsa-miR-186-3p, hsa-miR-373-3p, hsa-miR-7157-3p, hsa-miR-524-3p, hsa-miR-6720-3p, hsa-miR-8071, hsa-miR-4452, hsa-miR-559, hsa-miR-6759-3p, hsa-miR-6747-5p, hsa-miR-6874-3p, hsa-miR-24-3p, hsa-miR-557, hsa-miR-548o-5p, hsa-miR-1250-3p, hsa-miR-432-3p, hsa-miR-624-3p, hsa-miR-325, hsa-miR-3689d, hsa-miR-664b-3p, hsa-miR-6829-3p, hsa-miR-519e-5p, hsa-miR-7114-3p, hsa-miR-6778-5p,
hsa-miR-6852-3p, hsa-miR-2114-5p, hsa-miR-556-5p, hsa-miR-649, hsa-miR-3960, hsa-miR-6793-5p, hsa-miR-6890-3p, hsa-miR-602, hsa-miR-3126-5p, hsa-miR-338-3p, hsa-miR-106b-5p, hsa-miR-770-5p, hsa-miR-125a-5p, hsa-miR-4719, hsa-miR-6760-3p, hsa-miR-6780b-5p, hsa-miR-3619-3p, hsa-let-7f-5p, hsa-miR-10a-5p, hsa-miR-181a-5p, hsa-miR-6797-5p, hsa-miR-629-5p, hsa-miR-548ay-5p, hsa-miR-5586-3p, hsa-miR-362-3p,
hsa-miR-4322, hsa-miR-4670-3p, hsa-miR-4675, hsa-miR-7853-5p, hsa-miR-548s, hsa-miR-128-2-5p, hsa-miR-3664-3p, hsa-miR-331-3p, hsa-miR-5197-5p, hsa-miR-6853-5p, hsa-miR-3972, hsa-miR-487a-3p, hsa-miR-766-5p, hsa-miR-4426, hsa-miR-520g-3p, hsa-miR-5702, hsa-miR-4478, hsa-miR-30e-3p, hsa-miR-6828-5p, hsa-miR-4279, hsa-miR-3615, hsa-miR-450a-1-3p, hsa-miR-3194-5p, hsa-miR-6754-5p, hsa-miR-17-3p,
hsa-miR-4433a-3p, hsa-miR-6868-3p, hsa-miR-194-3p, hsa-miR-3619-5p, hsa-miR-382-5p, hsa-miR-216b-5p, hsa-miR-3175, hsa-miR-943, hsa-miR-451b, hsa-miR-302e, hsa-miR-4537, hsa-miR-4704-5p, hsa-miR-490-5p, hsa-miR-548b-5p, hsa-miR-548p, hsa-miR-5690, hsa-miR-4632-5p, hsa-miR-454-3p, hsa-miR-3121-3p, hsa-miR-6512-5p, hsa-miR-3978, hsa-miR-7157-5p, hsa-miR-148b-5p, hsa-miR-6873-5p, hsa-miR-377-5p,
hsa-miR-498-5p, hsa-miR-4262, hsa-miR-3617-5p, hsa-miR-548j-5p, hsa-miR-526b-3p, hsa-miR-7159-5p, hsa-miR-33a-3p, hsa-miR-4283, hsa-miR-103a-2-5p, hsa-miR-4639-3p, hsa-miR-433-3p, hsa-miR-548aq-5p, hsa-miR-1295b-5p, hsa-miR-6771-3p, hsa-miR-4439, hsa-miR-154-3p, hsa-miR-6775-5p, hsa-miR-4693-3p, hsa-miR-7843-5p, hsa-miR-6820-5p, hsa-miR-2117, hsa-miR-1185-2-3p, hsa-miR-3187-5p, hsa-miR-92b-3p, hsa-miR-644a,
hsa-miR-520f-3p, hsa-miR-5010-5p, hsa-miR-6758-3p, hsa-miR-1185-5p, hsa-miR-4747-5p, hsa-miR-320d, hsa-miR-936, hsa-miR-5588-3p, hsa-miR-5692a, hsa-miR-3163, hsa-miR-4738-3p, hsa-miR-4425, hsa-miR-20b-3p, hsa-miR-6753-5p, hsa-miR-4692, hsa-miR-3186-3p, hsa-miR-511-5p, hsa-miR-15b-5p, hsa-miR-3125, hsa-miR-7-1-3p, hsa-miR-4680-5p, hsa-miR-6512-3p, hsa-miR-7161-3p, hsa-miR-651-3p, hsa-miR-6823-5p,
hsa-miR-205-5p, hsa-miR-4695-5p, hsa-miR-548am-3p, hsa-miR-6886-5p, hsa-miR-4473, hsa-miR-217-5p, hsa-miR-6807-5p, hsa-let-7i-5p, hsa-miR-21-5p, hsa-miR-6856-3p, hsa-miR-3199, hsa-miR-3191-5p, hsa-miR-6834-5p, hsa-miR-6743-5p, hsa-miR-5689, hsa-miR-5693, hsa-miR-6829-5p, hsa-miR-548aj-3p, hsa-miR-4479, hsa-miR-6740-5p, hsa-miR-4723-3p, hsa-miR-6787-3p, hsa-miR-3672, hsa-miR-548ae-3p, hsa-miR-106a-3p,
hsa-miR-4500, hsa-miR-19b-3p, hsa-miR-632, hsa-miR-519c-3p, hsa-miR-4516, hsa-miR-6510-5p, hsa-miR-520h, hsa-miR-2110, hsa-miR-3184-3p, hsa-miR-4725-3p, hsa-miR-591, hsa-miR-488-3p, hsa-miR-6895-3p, hsa-miR-215-5p, hsa-miR-8055, hsa-miR-6846-5p, hsa-miR-373-5p, hsa-miR-5190, hsa-miR-7856-5p, hsa-miR-4315, hsa-miR-1207-3p, hsa-miR-1202, hsa-miR-6165, hsa-miR-3909, hsa-miR-6505-5p,
hsa-miR-16-5p, hsa-miR-194-5p, hsa-miR-542-3p, hsa-miR-4286, hsa-miR-6514-5p, hsa-miR-601, hsa-miR-32-3p, hsa-miR-4317, hsa-miR-1976, hsa-miR-4282, hsa-miR-6731-3p, hsa-miR-5004-3p, hsa-miR-450b-5p, hsa-miR-338-5p, hsa-miR-548a-3p, hsa-miR-520d-3p, hsa-miR-140-5p, hsa-miR-3155b, hsa-miR-4797-3p, hsa-miR-676-3p, hsa-miR-590-5p, hsa-miR-8066, hsa-miR-8073, hsa-miR-4696, hsa-miR-4474-3p,
hsa-miR-24-2-5p, hsa-miR-128-3p, hsa-miR-5006-5p, hsa-miR-548au-3p, hsa-miR-376a-5p, hsa-miR-4502, hsa-miR-519d-5p, hsa-miR-4795-5p, hsa-miR-4654, hsa-miR-548ba, hsa-let-7c-5p, hsa-miR-563, hsa-miR-548at-5p, hsa-miR-5692c, hsa-miR-7155-5p, hsa-miR-3689b-3p, hsa-miR-484, hsa-miR-6864-3p, hsa-miR-22-3p, hsa-miR-5195-3p, hsa-miR-30c-5p, hsa-miR-6856-5p, hsa-miR-4519, hsa-miR-6515-3p, hsa-miR-96-5p,
hsa-miR-4438, hsa-miR-6132, hsa-miR-101-3p, hsa-miR-3677-5p, hsa-miR-583, hsa-miR-3670, hsa-miR-6833-5p, hsa-miR-548au-5p, hsa-miR-548ao-3p, hsa-miR-513a-5p, hsa-miR-153-3p, hsa-miR-4790-3p, hsa-miR-380-3p, hsa-miR-630, hsa-miR-4791, hsa-miR-3127-3p, hsa-miR-5582-3p, hsa-miR-1178-5p, hsa-miR-5093, hsa-miR-3122, hsa-miR-873-5p, hsa-miR-6756-5p, hsa-miR-4477a, hsa-miR-1244, hsa-miR-6499-5p,
hsa-miR-3646, hsa-miR-3150b-3p, hsa-miR-155-3p, hsa-miR-6734-3p, hsa-miR-4723-5p, hsa-miR-4789-3p, hsa-miR-3154, hsa-miR-4492, hsa-miR-30a-5p, hsa-miR-6513-5p, hsa-miR-6816-3p, hsa-miR-665, hsa-miR-375-3p, hsa-miR-574-3p, hsa-miR-588, hsa-miR-4296, hsa-miR-200c-3p, hsa-miR-3119, hsa-miR-4714-3p, hsa-miR-296-5p, hsa-miR-4662b, hsa-miR-4308, hsa-miR-887-5p, hsa-miR-6854-5p, hsa-miR-1827,
hsa-miR-6796-3p, hsa-miR-6845-5p, hsa-miR-302d-3p, hsa-miR-4424, hsa-miR-6504-3p, hsa-miR-6785-5p, hsa-miR-3612, hsa-miR-6875-3p, hsa-miR-222-3p, hsa-miR-196a-5p, hsa-miR-6814-5p, hsa-miR-1247-3p, hsa-miR-148a-5p, hsa-miR-4514, hsa-miR-218-5p, hsa-miR-126-5p, hsa-miR-302d-5p, hsa-miR-4756-3p, hsa-miR-570-5p, hsa-miR-4477b, hsa-miR-4713-5p, hsa-miR-23a-3p, hsa-miR-548ac, hsa-miR-4762-5p, hsa-miR-4456,
hsa-miR-30e-5p, hsa-miR-6830-3p, hsa-miR-4753-3p, hsa-miR-8485, hsa-miR-6802-5p, hsa-miR-4712-3p, hsa-miR-7160-5p, hsa-miR-30b-5p, hsa-miR-548ar-3p, hsa-miR-6747-3p, hsa-miR-374a-5p, hsa-miR-4441, hsa-miR-372-3p, hsa-miR-4742-3p, hsa-miR-1185-1-3p, hsa-miR-512-5p, hsa-miR-4772-3p, hsa-miR-889-3p, hsa-miR-6792-3p, hsa-miR-370-3p, hsa-miR-6836-5p, hsa-miR-3659, hsa-miR-4501, hsa-miR-654-5p, hsa-miR-512-3p,
hsa-miR-1323, hsa-miR-3605-5p, hsa-miR-3187-3p, hsa-miR-4668-3p, hsa-miR-29b-3p, hsa-let-7b-5p, hsa-miR-4733-3p, hsa-miR-873-3p, hsa-miR-23c, hsa-miR-4476, hsa-miR-4769-5p, hsa-miR-411-3p, hsa-miR-6757-3p, hsa-miR-3658, hsa-miR-200b-3p, hsa-miR-6766-5p, hsa-miR-6806-5p, hsa-miR-548ah-3p, hsa-miR-5698, hsa-miR-4642, hsa-miR-4635, hsa-miR-363-3p, hsa-miR-7162-3p, hsa-miR-211-5p, hsa-miR-6739-5p,
hsa-miR-2113, hsa-miR-4778-5p, hsa-miR-127-3p, hsa-miR-7850-5p, hsa-miR-493-5p, hsa-miR-4284, hsa-miR-4761-5p, hsa-miR-100-5p, hsa-miR-4534, hsa-miR-1224-3p, hsa-miR-34c-5p, hsa-miR-544a, hsa-miR-4703-3p, hsa-miR-4261, hsa-miR-495-5p, hsa-miR-376a-3p, hsa-miR-10b-5p, hsa-miR-577, hsa-miR-3136-5p, hsa-miR-92a-3p, hsa-miR-5187-5p, hsa-miR-1302, hsa-miR-653-3p, hsa-miR-3153, hsa-miR-548e-3p,
hsa-miR-4423-5p, hsa-miR-1228-3p, hsa-miR-4755-3p, hsa-miR-4682, hsa-miR-29c-3p, hsa-miR-5011-5p, hsa-miR-3671, hsa-miR-30c-2-3p, hsa-miR-6721-5p, hsa-miR-2467-3p, hsa-miR-1275, hsa-miR-5703, hsa-miR-603, hsa-miR-1273h-5p, hsa-miR-2467-5p, hsa-miR-4530, hsa-miR-766-3p, hsa-miR-4781-5p, hsa-miR-6781-3p, hsa-miR-4676-5p, hsa-miR-507, hsa-miR-4712-5p, hsa-miR-346, hsa-miR-6823-3p, hsa-miR-1909-3p,
hsa-miR-105-5p, hsa-miR-203a-3p, hsa-miR-208b-5p, hsa-miR-5194, hsa-miR-1305, hsa-miR-4318, hsa-miR-423-5p, hsa-miR-744-5p, hsa-miR-4436b-3p, hsa-miR-6848-5p, hsa-miR-365b-5p, hsa-miR-215-3p, hsa-miR-6838-3p, hsa-miR-7151-3p, hsa-miR-519a-3p, hsa-miR-3065-5p, hsa-miR-6779-5p, hsa-miR-6859-5p, hsa-miR-142-3p, hsa-miR-4721, hsa-miR-152-3p, hsa-miR-6865-5p, hsa-miR-4689, hsa-miR-548bb-3p, hsa-miR-6780a-5p,
hsa-miR-4694-3p, hsa-miR-361-5p, hsa-miR-367-3p, hsa-miR-4524b-5p, hsa-miR-208a-5p, hsa-miR-548az-3p, hsa-miR-4467, hsa-miR-874-5p, hsa-miR-6737-5p

microRNA set: negative regulation of transforming growth factor beta receptor signaling pathway (GO:0030512)
